forebrain midbrain boundary
Danio rerio, FishEnrichr library Anatomy GeneRIF Predicted zscore

Set type: genes predicted for the term from their co-expression with genes already linked to it

Genes (55):
- ascl1b (achaete-scute family bHLH transcription factor 1b)
- gli2a (GLI family zinc finger 2a)
- vsx2 (visual system homeobox 2)
- gpc4 (glypican 4)
- gli1 (GLI family zinc finger 1)
- sfrp5 (secreted frizzled-related protein 5)
- ntn1b (netrin 1b)
- nr2f1a (nuclear receptor subfamily 2, group F, member 1a)
- mdka (midkine a)
- her8a (hairy-related 8a)
- crabp2a (cellular retinoic acid binding protein 2, a)
- cyp26c1 (cytochrome P450 family 26 subfamily C member 1)
- epha4a (eph receptor A4a)
- dbx1b (developing brain homeobox 1b)
- fabp7a (fatty acid binding protein 7, brain, a)
- wnt5b (wingless-type MMTV integration site family, member 5b)
- col4a5 (collagen type IV alpha 5 chain)
- arxa (aristaless related homeobox a)
- pcdh18b (protocadherin 18b)
- isl2a (ISL LIM homeobox 2a)
- fgfr2 (fibroblast growth factor receptor 2)
- cdh2 (cadherin 2, type 1, N-cadherin (neuronal))
- pou3f2b (POU class 3 homeobox 2b)
- otx2b (orthodenticle homeobox 2b)
- sox9a (SRY-box transcription factor 9a)
- ascl1a (achaete-scute family bHLH transcription factor 1a)
- dld (deltaD)
- hoxd4a (homeobox D4a)
- cdon (cell adhesion associated, oncogene regulated)
- rax (retina and anterior neural fold homeobox)
- col4a6 (collagen, type IV, alpha 6)
- hmx4 (H6 family homeobox 4)
- dlx5a (distal-less homeobox 5a)
- znf503 (zinc finger protein 503)
- dla (deltaA)
- isl1a (ISL LIM homeobox 1a)
- her12 (hairy-related 12)
- hoxb1a (homeobox B1a)
- boc (BOC cell adhesion associated, oncogene regulated)
- tfap2a (transcription factor AP-2 alpha)
- wls (Wnt ligand secretion mediator)
- dmbx1a (diencephalon/mesencephalon homeobox 1a)
- notch3 (notch receptor 3)
- six3b (SIX homeobox 3b)
- neurog1 (neurogenin 1)
- frem1b (Fras1 related extracellular matrix 1b)
- smo (smoothened, frizzled class receptor)
- yap1 (Yes1 associated transcriptional regulator)
- sox2 (SRY-box transcription factor 2)
- nrarpa (NOTCH regulated ankyrin repeat protein a)
- lamb1a (laminin subunit beta 1a)
- lama1 (laminin subunit alpha 1)
- greb1 (growth regulating estrogen receptor binding 1)
- ptch2 (patched 2)
- pitx3 (paired-like homeodomain 3)
